cardiac ventricle formation
Homo sapiens, Harmonizome dataset GO Biological Process Annotations

The developmental process pertaining to the initial formation of a cardiac ventricle from unspecified parts. A cardiac ventricle receives blood from a cardiac atrium and pumps it out of the heart. (Gene Ontology, GO_0003211)

Link: http://amigo.geneontology.org/amigo/term/GO:0003211
Set type: biological process
Association: gene-biological process associations from curated gene annotations
Measurement: association by literature curation

Genes (10):
HAND1 HAND2 MEF2C MESP1 NKX2-5 NOTCH1 SMARCD3 SOX11 SOX4 TBX5
